Organism: Homo sapiens
Source: miEAA, miRBase Seed family mature

microRNAs (1):
hsa-miR-338-3p

microRNA set: CCAGCAU
